Set: Melanoma associated antigen, N-terminal
Species: Homo sapiens
Database: Enrichr library InterPro Domains 2019
Set type: genes whose proteins contain a domain or belong to a family
Resource: https://www.ebi.ac.uk/interpro/

Genes (23):
- MAGEA6 (MAGE family member A6)
- MAGEA1 (MAGE family member A1)
- MAGEA11 (MAGE family member A11)
- MAGEA5P (MAGE family member A5, pseudogene)
- MAGEA8 (MAGE family member A8)
- MAGEA3 (MAGE family member A3)
- MAGEA9B (MAGE family member A9B)
- MAGEB1 (MAGE family member B1)
- MAGEA9 (MAGE family member A9)
- MAGEB17 (MAGE family member B17)
- MAGEA2B (MAGE family member A2B)
- MAGEB10 (MAGE family member B10)
- MAGEA13P (MAGE family member A13, pseudogene)
- MAGEB16 (MAGE family member B16)
- MAGEA10 (MAGE family member A10)
- MAGEB18 (MAGE family member B18)
- MAGEB3 (MAGE family member B3)
- MAGEA4 (MAGE family member A4)
- MAGEB2 (MAGE family member B2)
- MAGEA2 (MAGE family member A2)
- MAGEB6 (MAGE family member B6)
- MAGEA12 (MAGE family member A12)
- MAGEB4 (MAGE family member B4)
